Organism: Homo sapiens
Source: Enrichr library lncHUB lncRNA Co-Expression
Set type: genes whose expression correlates most with the named gene across public RNA-seq samples
Resource: https://amp.pharm.mssm.edu/lnchub/

Genes (100):
- ADORA3 (adenosine A3 receptor)
- AGBL5 (AGBL carboxypeptidase 5)
- ALG1L2 (ALG1 chitobiosyldiphosphodolichol beta-mannosyltransferase like 2)
- ANKRD34A (ankyrin repeat domain 34A)
- ANKRD6 (ankyrin repeat domain 6)
- ATP5MF (ATP synthase membrane subunit f)
- C1orf122 (chromosome 1 open reading frame 122)
- C3orf38 (chromosome 3 open reading frame 38)
- CCDC192 (coiled-coil domain containing 192)
- CERS1 (ceramide synthase 1)
- CHI3L1 (chitinase 3 like 1)
- CHI3L2 (chitinase 3 like 2)
- CHURC1-FNTB (CHURC1-FNTB readthrough)
- CLEC19A (C-type lectin domain containing 19A)
- CNOT4 (CCR4-NOT transcription complex subunit 4)
- COXFA4 (cytochrome c oxidase associated subunit FA4)
- CRB2 (crumbs cell polarity complex component 2)
- CRIPT (CXXC repeat containing interactor of PDZ3 domain)
- CTU1 (cytosolic thiouridylase subunit 1)
- CTXN1 (cortexin 1)
- DBX2 (developing brain homeobox 2)
- DOK5 (docking protein 5)
- ERI3 (ERI1 exoribonuclease family member 3)
- F8A2 (coagulation factor VIII associated 2)
- FAM181A (family with sequence similarity 181 member A)
- FAM90A1 (family with sequence similarity 90 member A1)
- FCHO1 (FCH and mu domain containing endocytic adaptor 1)
- FJX1 (four-jointed box kinase 1)
- FOLR1 (folate receptor alpha)
- FUT8 (fucosyltransferase 8)
- FZD3 (frizzled class receptor 3)
- GDF1 (growth differentiation factor 1)
- GET3 (guided entry of tail-anchored proteins factor 3, ATPase)
- GNAI2 (G protein subunit alpha i2)
- GNG5 (G protein subunit gamma 5)
- GPR39 (G protein-coupled receptor 39)
- HOXD1 (homeobox D1)
- HOXD3 (homeobox D3)
- HOXD4 (homeobox D4)
- IRF2BPL (interferon regulatory factor 2 binding protein like)
- KCNK15 (potassium two pore domain channel subfamily K member 15)
- KLHDC8A (kelch domain containing 8A)
- KLHL14 (kelch like family member 14)
- KLK6 (kallikrein related peptidase 6)
- KLK7 (kallikrein related peptidase 7)
- LDHAL6A (lactate dehydrogenase A like 6A)
- LYPD1 (LY6/PLAUR domain containing 1)
- MAP1S (microtubule associated protein 1S)
- MEIS1 (Meis homeobox 1)
- MOSPD3 (motile sperm domain containing 3)
- MRPL3 (mitochondrial ribosomal protein L3)
- MSLN (mesothelin)
- MUC16 (mucin 16, cell surface associated)
- NPR1 (natriuretic peptide receptor 1)
- NSL1 (NSL1 component of MIS12 kinetochore complex)
- NXNL2 (nucleoredoxin like 2)
- OR9Q1 (olfactory receptor family 9 subfamily Q member 1)
- OST4 (oligosaccharyltransferase complex subunit 4, non-catalytic)
- PDZD11 (PDZ domain containing 11)
- PINLYP (phospholipase A2 inhibitor and LY6/PLAUR domain containing)
- PNOC (prepronociceptin)
- POLR2J (RNA polymerase II subunit J)
- PRKCI (protein kinase C iota)
- PSRC1 (proline and serine rich coiled-coil 1)
- RBM38 (RNA binding motif protein 38)
- RHEB (Ras homolog, mTORC1 binding)
- RPS10 (ribosomal protein S10)
- RPS10-NUDT3 (RPS10-NUDT3 readthrough)
- RPS27A (ribosomal protein S27a)
- RSPO1 (R-spondin 1)
- SEPTIN7 (septin 7)
- SLC9C2 (solute carrier family 9 member C2 (putative))
- SMARCD3 (SWI/SNF related BAF chromatin remodeling complex subunit D3)
- SNRNP27 (small nuclear ribonucleoprotein U4/U6.U5 subunit 27)
- SOX12 (SRY-box transcription factor 12)
- SPON1 (spondin 1)
- STIM2 (stromal interaction molecule 2)
- STMP1 (short transmembrane mitochondrial protein 1)
- STRIP1 (striatin interacting protein 1)
- SYNDIG1 (synapse differentiation inducing 1)
- THAP10 (THAP domain containing 10)
- TMA7 (translation machinery associated 7 homolog)
- TMEM179B (transmembrane protein 179B)
- TMEM238 (transmembrane protein 238)
- TMEM278 (transmembrane protein 278)
- TMIGD3 (transmembrane and immunoglobulin domain containing 3)
- TMPO (thymopoietin)
- TREM2 (triggering receptor expressed on myeloid cells 2)
- TRIM47 (tripartite motif containing 47)
- UBE2E1 (ubiquitin conjugating enzyme E2 E1)
- VDAC2 (voltage dependent anion channel 2)
- WT1 (WT1 transcription factor)
- ZCRB1 (zinc finger CCHC-type and RNA binding motif containing 1)
- ZFP92 (ZFP92 zinc finger protein)
- ZMYM3 (zinc finger MYM-type containing 3)
- ZNF467 (zinc finger protein 467)
- ZNF503 (zinc finger protein 503)
- ZNF579 (zinc finger protein 579)
- ZNF771 (zinc finger protein 771)
- ZNF835 (zinc finger protein 835)

Gene list: LINC02324
